Organism: Homo sapiens
Source: Gene Ontology annotations (part 6 of 9)
Aspect: cellular component
Further genes annotated only to more specific terms: 5567
Evidence codes: EXP inferred from experiment; HDA high-throughput direct assay; IBA biological aspect of ancestor; IC inferred by curator; IDA direct assay; IEA electronic annotation; IGI genetic interaction; IMP mutant phenotype; IPI physical interaction; ISO sequence orthology; ISS sequence or structural similarity; NAS non-traceable author statement; TAS traceable author statement

Genes annotated directly, continued:
- PRDX2: located in, TAS PMID:16130169; EXP PMID:9497357; IEA
- PRDX3: located in, IDA PMID:18205602; IEA
- PRDX4: located in, EXP PMID:18052930; EXP PMID:9388242; IEA
- PRDX5: is active in, IBA | located in, EXP PMID:10514471; IDA PMID:10514471; EXP PMID:10751410; IDA (part of thyroid follicular cell) PMID:15785239; 1 more
- PRDX6 (peroxiredoxin 6): located in, IDA PMID:16186110; IDA PMID:19188445; IDA PMID:25468996; EXP PMID:9497358; 1 more
- PREP: located in, TAS PMID:9695945; IEA
- PRICKLE3: located in, EXP PMID:32516135; IEA
- PRKAA1: is active in, IDA PMID:18381428; IBA | located in, EXP PMID:15866171; IDA (part of caudate nucleus; part of frontal cortex) PMID:21768291; EXP PMID:37821951; IEA
- PRKACA (protein kinase cAMP-activated catalytic subunit alpha): is active in, IDA PMID:21812984; IC PMID:22797923 | located in, IDA PMID:21085490; EXP PMID:21423175; IEA
- PRKACB: located in, EXP PMID:21423175; IEA
- PRKAR1A: located in, IDA (part of T cell) PMID:17911601; IDA PMID:21502359; IEA
- PRKAR1B (protein kinase cAMP-dependent type I regulatory subunit beta): located in, IDA PMID:21502359
- PRKAR2A (protein kinase cAMP-dependent type II regulatory subunit alpha): located in, TAS PMID:10799517; IDA PMID:21423175; IDA PMID:21502359; IEA
- PRKAR2B (protein kinase cAMP-dependent type II regulatory subunit beta): located in, IDA PMID:21423175; IDA PMID:21502359; IEA
- PRKCA: located in, IDA PMID:15632189; IDA PMID:23990668; IEA
- PRKCB: located in, IDA PMID:15632189; IEA
- PRKCD (protein kinase C delta): located in, IDA PMID:15632189; EXP PMID:15774464; IDA PMID:16611985; EXP PMID:17303575; 3 more
- PRKCE: located in, IDA PMID:15632189; EXP PMID:17603037; IDA PMID:19542546; IEA
- PRKCH (protein kinase C eta): located in, IDA PMID:15632189; IEA
- PRKCI: located in, EXP PMID:11891849; EXP PMID:15695176; EXP PMID:9566925; IEA
- PRKCZ: located in, EXP PMID:17313651; TAS PMID:7925449; EXP PMID:9566925; ISS; 1 more
- PRKD2: located in, IDA PMID:17077180; EXP PMID:17962809; IEA
- PRKG1: located in, IDA PMID:21402151; IEA
- PRKN: is active in, IBA | located in, IDA PMID:17512523; IDA PMID:19591802; IDA PMID:21376232; IDA (part of neuron; part of brain) PMID:23858059; 3 more
- PRKRA: is active in, IDA PMID:22214662; IBA | located in, IDA; IDA PMID:17452327; IEA
- PRKX: located in, IDA PMID:10026146; IDA PMID:21684272; IEA
- PRMT1: located in, IDA PMID:26876602; TAS PMID:9029147; IEA
- PRMT2: located in, IDA PMID:11513728; IDA PMID:17587566; EXP PMID:22093364; IDA PMID:38892217; 1 more
- PRMT2IP: located in, IDA PMID:38892217; IEA
- PRMT3: located in, IDA PMID:33495566; NAS PMID:9642256
- PRMT5: located in, EXP PMID:21081503; EXP PMID:21917714; EXP PMID:22269951; IDA PMID:34358446; 1 more | part of, IDA PMID:22952863
- PRMT9: located in, IDA PMID:25737013; IDA PMID:25979344; IEA
- PRNP: located in, TAS PMID:16004966
- PROX1: located in, IDA PMID:11850194; IEA
- PRPF19: is active in, IBA | located in, IDA PMID:11435423; IEA
- PRR11: is active in, IBA | located in, EXP PMID:23242552; IDA PMID:23246489; IEA
- PRSS21 (serine protease 21): located in, TAS PMID:10397266
- PRSS33: located in, IDA (part of lung macrophage; existence overlaps macrophage activation) PMID:12795636
- PRSS36: located in, IDA PMID:15536082
- PRSS50: located in, IDA PMID:17283160
- PRX: is active in, IBA | located in, IDA PMID:24633211; IEA
- PRXL2A: is active in, IBA | located in, IDA PMID:19951071; IEA
- PRXL2B: is active in, IBA | located in, IEA; ISS (part of motor neuron; part of ventral root of spinal cord; part of glial cell; part of spinal cord; part of dorsal horn of spinal cord) PMID:18006499
- PSKH1: is active in, IBA | located in, EXP PMID:14644153; IEA
- PSMA1: is active in, IDA PMID:34711951 | located in, EXP PMID:12181345; NAS PMID:35858375; IEA
- PSMA2: is active in, IDA PMID:34711951 | located in, EXP PMID:12181345; NAS PMID:35858375; IEA
- PSMA3: is active in, IDA PMID:34711951 | located in, EXP PMID:12181345; TAS PMID:16130169; NAS PMID:35858375; IEA
- PSMA4: is active in, IDA PMID:34711951 | located in, EXP PMID:12181345; NAS PMID:35858375; IEA
- PSMA5: is active in, IDA PMID:34711951 | located in, EXP PMID:12181345; NAS PMID:35858375; IEA
- PSMA6: is active in, IDA PMID:34711951 | located in, EXP PMID:12181345; NAS PMID:35858375; ISS; IEA
- PSMA7 (proteasome 20S subunit alpha 7): is active in, IDA PMID:34711951 | located in, EXP PMID:12181345; NAS PMID:35858375; IEA
- PSMB1: is active in, IDA PMID:34711951; IBA | located in, EXP PMID:12181345; NAS PMID:35858375; IEA
- PSMB2: is active in, IDA PMID:34711951 | located in, EXP PMID:12181345; NAS PMID:35858375; IEA
- PSMB3: is active in, IDA PMID:34711951 | located in, EXP PMID:12181345; NAS PMID:35858375; IEA
- PSMB4: is active in, IDA PMID:34711951 | located in, EXP PMID:12181345; NAS PMID:35858375; IEA
- PSMB5: is active in, IDA PMID:34711951 | located in, EXP PMID:12181345; NAS PMID:35858375; IEA
- PSMB6: is active in, IDA PMID:34711951 | located in, EXP PMID:12181345; NAS PMID:35858375; IEA
- PSMB7: is active in, IDA PMID:34711951 | located in, EXP PMID:12181345; NAS PMID:35858375; IEA
- PSMC2: located in, TAS PMID:16130169; EXP PMID:22078707; IEA
- PSMC5: located in, IDA PMID:9927201; IEA
- PSMD10: located in, IDA PMID:18040287; IEA
- PSME1: located in, TAS PMID:16130169; NAS PMID:35858375
- PSME2: located in, NAS PMID:35858375
- PSMG1: located in, IDA PMID:15670775; IEA
- PSRC1: located in, IEA; ISS PMID:12427559
- PSTPIP1: is active in, IBA | located in, EXP PMID:9857189; IEA
- PTBP1: located in, IMP PMID:40965981; IEA
- PTEN: located in, IDA PMID:10760291; IDA PMID:10940933; EXP PMID:18716620; IDA PMID:21241890; 4 more
- PTGFR: located in, IDA (part of epithelial cell of prostate) PMID:18508192
- PTGS1: is active in, IBA | located in, IDA PMID:12355421; ISS; IEA
- PTGS2: is active in, IBA | located in, IDA PMID:14511332; ISS; IEA
- PTH1R (parathyroid hormone 1 receptor): located in, TAS PMID:10709993
- PTHLH: located in, TAS PMID:10803599; EXP PMID:12852260; IEA
- PTK2: located in, EXP PMID:15855171; EXP PMID:18078954; EXP PMID:18206965; EXP PMID:18256281; 1 more
- PTK2B: located in, TAS PMID:7499242; IEA
- PTK6: located in, IDA PMID:15572663; IEA
- PTOV1: located in, EXP PMID:12598323; EXP PMID:16639697; IEA
- PTP4A1: is active in, IBA | located in, IDA PMID:10940933; EXP PMID:12235145; IEA
- PTP4A2: is active in, IBA | located in, IDA PMID:10940933; IEA
- PTP4A3: is active in, IBA | located in, IMP PMID:23178297
- PTPA: is active in, IBA | located in, IDA PMID:17333320; IEA
- PTPN1: is active in, IBA | located in, ISS (part of endocrine pancreas); IEA
- PTPN11: is active in, IC PMID:26358190; IBA | located in, IDA PMID:10940933; IDA (part of fibroblast) PMID:15133037; IDA PMID:26742426; IEA
- PTPN12: is active in, IBA | located in, TAS PMID:1472029; IEA
- PTPN13: is active in, IBA | located in, IDA PMID:14516276; IEA
- PTPN14: located in, IDA PMID:10934049; IDA PMID:22525271; IEA
- PTPN22: is active in, IBA | located in, IDA PMID:10068674; IDA PMID:10940933; TAS PMID:20401454; ISS; 1 more
- PTPN23: located in, IDA PMID:21179510; IEA
- PTPN3: is active in, IBA | located in, IDA PMID:10940933
- PTPN4: is active in, IBA | located in, IDA PMID:10940933; TAS PMID:1648233; EXP PMID:20086240; EXP PMID:8910369; 1 more
- PTPN6: is active in, IDA PMID:9065461; IBA; IEA | located in, IDA PMID:10940933; IDA PMID:19838216; EXP PMID:34811497; IEA
- PTPN7: located in, IDA PMID:10940933; IDA PMID:14613483; TAS PMID:7545170; IEA
- PTPN9: located in, IDA PMID:10940933; IEA
- PTPRE: located in, IDA PMID:10980613; IDA PMID:8618876; IEA
- PTPRM: located in, IDA PMID:16380380
- PTTG1: located in, TAS PMID:9811450; IEA
- PTTG1IP: is active in, IBA | located in, IDA PMID:10781616; IEA
- PUS1: located in, IDA PMID:15772074; IEA
- PUS10: is active in, IBA | located in, IDA PMID:30530625; IDA PMID:31819270; EXP PMID:33023933; IEA
- PVR: located in, TAS PMID:2170108
- PXK: is active in, IBA | located in, EXP PMID:16142408; IDA PMID:16142408; IEA; ISS PMID:16135750
- PXMP2: is active in, IBA | located in, IDA (part of hepatocyte; part of Purkinje cell; part of epithelial cell of proximal tubule) PMID:8624723; IEA
- PYCARD: located in, EXP PMID:11103777; NAS PMID:12019269; IDA PMID:14730312; IDA PMID:15030775; 7 more
- PYCR2: located in, EXP PMID:2722838; IEA
- PYCR3: located in, EXP PMID:23024808; IEA
- PYDC2: located in, IDA PMID:17178784; IDA PMID:17339483; IEA
- PYGB: located in, IDA PMID:10638593
- PYM1: is active in, IBA | located in, EXP PMID:14968132; EXP PMID:18026120; IEA
- QARS1: located in, IDA PMID:10791971; IDA PMID:24656866; NAS PMID:32644155; IEA
- QKI: located in, EXP PMID:37379838; IEA | part of, IEA
- QRICH1: located in, EXP PMID:30281152; IEA
- QTGAL: is active in, IDA PMID:37992713; IBA | located in, IEA
- QTMAN: is active in, IDA PMID:37992713; IBA | located in, IEA
- RAB15: located in, IDA PMID:16195351
- RAB1B: located in, EXP PMID:11389151; IEA
- RAB23: located in, IDA PMID:22365972; IEA
- RAB29: located in, IDA PMID:24788816; EXP PMID:29212815; IEA
- RAB30: located in, EXP PMID:22188167; IEA
- RAB3B: located in, IDA (part of basophil cell of pars distalis of adenohypophysis; part of islet of Langerhans) PMID:20807725
- RAB3GAP1: located in, EXP PMID:24891604; EXP PMID:9852129; IEA
- RAB3IP: located in, EXP PMID:12007189; EXP PMID:31467083; IEA
- RAB40AL: located in, IDA PMID:22581972; IEA
- RAB41: located in, EXP PMID:23936529; IEA
- RAB4A: located in, EXP PMID:1425574; IEA
- RAB5A: located in, IDA PMID:18034774; IDA PMID:21266579; IEA
- RAB6C: located in, EXP PMID:16103095; IEA
- RAB8A: located in, EXP PMID:26824392; IEA
- RABEP2: located in, EXP PMID:29247183; EXP PMID:9524116; IEA
- RABL2B: located in, IDA PMID:28625565; IEA
- RABL6: located in, IDA PMID:17962191; IEA
- RAC1: located in, IDA (part of neutrophil) PMID:19625648; EXP PMID:19948726; EXP PMID:29074776; IEA
- RAC3: located in, EXP PMID:15107133; IEA
- RACK1: located in, IDA PMID:10849009; EXP PMID:11279199; EXP PMID:12958311; IDA PMID:19785988; 7 more
- RAD23A: located in, IDA PMID:26296656
- RAD23B: located in, EXP PMID:16253613; IEA
- RAD51: located in, IDA PMID:16215984; IDA PMID:25585578; IDA PMID:26681308; IEA
- RAD51C: located in, IDA PMID:16215984; IEA
- RAE1: located in, TAS PMID:10209021; IEA
- RAF1: is active in, IBA | located in, IDA PMID:17724343; ISS; IEA
- RALGAPA2: located in, IDA PMID:16490346; IEA
- RAMP2: located in, IDA PMID:10882736
- RAN: is active in, IBA | located in, EXP PMID:10679025; EXP PMID:12194828; IDA PMID:1961752; IDA PMID:26308891; 2 more
- RANBP1 (RAN binding protein 1): located in, TAS PMID:16130169; IDA PMID:25743254; IEA
- RANBP3: located in, IDA PMID:10567565; IDA PMID:18280241; IEA
- RANBP9: is active in, IBA | located in, EXP PMID:11470507; EXP PMID:14511641; IDA PMID:15381419; EXP PMID:15558019; 4 more
- RANGAP1: located in, EXP PMID:15037602; TAS PMID:8978815; IEA
- RANGRF: located in, IDA PMID:11290418; EXP PMID:21447824; IEA
- RAP1A: located in, IDA PMID:11359771; IDA PMID:23209302; IEA
- RAP2C: located in, IDA PMID:17447155; IEA
- RAPGEF1: located in, IDA PMID:17515907
- RAPGEF2: located in, IDA PMID:11359771; IDA PMID:17724123; IEA
- RARA: located in, IDA PMID:19850744; EXP PMID:28167758; IEA
- RARB: located in, EXP PMID:28167758; IEA
- RARG: located in, EXP PMID:28167758; IEA
- RARS1: is active in, IBA | located in, IDA PMID:10791971; EXP PMID:16055448; NAS PMID:32644155; TAS PMID:7590355; 1 more
- RASA1: is active in, IDA PMID:8360177 | located in, NAS PMID:2821624; IEA
- RASAL3: located in, IDA PMID:25652366; IEA
- RASEF: located in, IDA PMID:38901651; IEA
- RASGRP4: located in, EXP PMID:11956218; IEA
- RASSF2: is active in, IBA | located in, IDA PMID:19525978; IEA
- RB1CC1: located in, EXP PMID:10769033; IEA
- RBBP7: located in, NAS PMID:22615379
- RBFOX1 (RNA binding fox-1 homolog 1): is active in, IBA | located in, IDA (part of Purkinje cell) PMID:10814712; IEA
- RBFOX3: is active in, IBA | located in, EXP PMID:24215932; IEA
- RBKS: located in, IDA PMID:22558177; ISS; IEA
- RBM14: located in, IDA PMID:25385835; IEA
- RBM22 (RNA binding motif protein 22): located in, IDA PMID:21122810; IEA
- RBM33: located in, IDA PMID:35589130; IEA
- RBM4: located in, IDA PMID:12628928; IDA PMID:16777844; IDA PMID:16907643; IDA PMID:17284590; 1 more
- RBM45: located in, IDA PMID:12220514; IEA
- RBM47: located in, IDA PMID:24916387; IEA
- RBM8A: located in, NAS PMID:11030346; EXP PMID:19324961; IEA
- RBMS3: located in, IDA PMID:10675610; IEA
- RBPJ: located in, IDA PMID:21102556; IEA
- RBPMS: located in, IDA PMID:17099224; EXP PMID:24860013; IEA
- RBPMS2: is active in, IBA | located in, EXP PMID:24860013; IDA PMID:25064856; IEA
- RBX1: is active in, IC (part of adipocyte) PMID:27708159; IDA PMID:27708159; IDA (part of spermatocyte) PMID:34065512; IDA (part of activated CD4-positive, alpha-beta T cell) PMID:34065512; 2 more | located in, IEA
- RC3H2: is active in, IDA PMID:20412057
- RCC1: is active in, IBA | located in, EXP PMID:12194828; IDA PMID:17435751; EXP PMID:20668449; IEA
- RCHY1: located in, IDA PMID:15781263; EXP PMID:18006823; IEA
- RD3: located in, EXP PMID:26100624; IDA PMID:29030614; IEA
- RDH10: located in, IDA PMID:19458327
- RECQL4: is active in, IBA | located in, EXP PMID:15317757; IEA
- RECQL5: is active in, IBA | located in, NAS PMID:10710432; IEA
- REEP1: located in, IDA PMID:15550249
- REG3A: located in, TAS PMID:8997243
- REG4: located in, IDA PMID:12819006
- RELA: located in, EXP PMID:1493333; IDA PMID:15790681; EXP PMID:19058135; EXP PMID:20547752; 9 more
- RELT: located in, EXP PMID:16389068; IEA
- REPS2: is active in, IBA | located in, EXP PMID:12771942; IEA
- RERG: located in, EXP PMID:11533059; IEA
- REST: located in, EXP PMID:16442230; IDA PMID:24670762; IDA PMID:27531581; IDA PMID:30684677; 1 more
- REXO2 (RNA exonuclease 2): located in, EXP PMID:23741365; IDA PMID:32365187; IEA
- RFFL (ring finger and FYVE like domain containing E3 ubiquitin protein ligase): is active in, IBA | located in, IDA PMID:15069192
- RFK: located in, NAS PMID:12623014; IEA
- RFPL1: is active in, IBA | located in, IDA PMID:20725088; IEA
- RFPL3: is active in, IBA | located in, EXP PMID:25107902; IEA
- RFTN1: located in, IDA PMID:21266579; IEA
- RFWD3: located in, EXP PMID:21558276; EXP PMID:28691929; IEA
- RGCC: is active in, IBA | located in, IDA (part of aortic smooth muscle cell) PMID:11687586; IDA (existence overlaps mitotic interphase) PMID:17146433; IEA
- RGS14: is active in, IBA | located in, EXP PMID:15917656; ISS; IEA
- RGS16: part of, IDA PMID:10791963
- RGS2: located in, IDA PMID:11278586; EXP PMID:17901199; IEA
- RGS20: located in, IEA | part of, IMP PMID:10791963
- RGS22: is active in, IBA | located in, IDA (part of spermatid) PMID:18703424; IDA (part of spermatogonium) PMID:18703424; IDA (part of spermatocyte; part of spermatid; part of Leydig cell) PMID:18703424; IDA PMID:18703424; 1 more
- RGS3: located in, EXP PMID:9858594; IEA
- RGS4: part of, IDA PMID:10791963
- RGS5: located in, EXP PMID:15670159; IEA
- RGS6: is active in, IBA | located in, EXP PMID:12761221; IEA
- RGS7: is active in, IBA | located in, EXP PMID:10339594; EXP PMID:15897264; IEA
- RHEBL1: located in, IDA PMID:16328882; IEA
- RHOA: located in, EXP PMID:23871831; IEA
- RHOH: located in, IDA PMID:11809807; IEA
- RIDA: located in, IDA PMID:8973653; IEA
- RIGI: is active in, IDA PMID:15208624; IDA PMID:15370293; IDA PMID:27807226; IBA | located in, IDA PMID:17392790; IDA PMID:21102435; IEA
- RIN1: located in, IDA PMID:12574403; IEA
- RIN3: located in, IDA PMID:18486601; EXP PMID:21586568; IEA
- RIOK1: located in, IDA PMID:34358446
- RIOK2: located in, EXP PMID:16037817; IMP PMID:19564402; IEA
- RIPK2: is active in, IBA | located in, IDA PMID:21887730; IEA
- RIPOR1: is active in, IBA | located in, IDA PMID:27807006; ISS; IEA
- RIPOR2: located in, IDA PMID:17150207; IDA PMID:23241886; IDA PMID:24687993; EXP PMID:25588844; 1 more
- RITA1: is active in, IBA | located in, IDA PMID:21102556; IEA
- RMDN3: is active in, IBA | located in, EXP PMID:17361080; IEA
- RMND5A: is active in, IBA | located in, IDA PMID:17467196; EXP PMID:24143168; EXP PMID:25793641; IEA
- RNASE7: located in, IDA (part of urothelium) PMID:25075772
- RNF10: located in, IDA PMID:16335786; IEA
- RNF111: is active in, IBA | located in, EXP PMID:16601693; IEA
- RNF114: located in, EXP PMID:23645206; IEA
- RNF115: is active in, IBA | located in, EXP PMID:20019814; EXP PMID:24852021; IEA
- RNF122: located in, IDA PMID:20553626
- RNF123: is active in, IDA PMID:15531880; IDA PMID:27312109; IBA | located in, IDA; IEA
- RNF126: is active in, IBA | located in, IDA PMID:23026136; IEA
- RNF128: is active in, IBA | located in, EXP PMID:18713730; EXP PMID:22016387; EXP PMID:38702781; IEA
- RNF130: is active in, IBA | located in, IDA PMID:16549277; IEA
- RNF135: is active in, IBA | located in, IDA PMID:19484123; EXP PMID:23950712; IEA
- RNF14: is active in, IBA | located in, IDA PMID:11322894; IEA
- RNF144B: is active in, IBA | located in, IDA PMID:20300062; EXP PMID:39285245; IEA
- RNF166: located in, EXP PMID:26456228; IEA
- RNF167: is active in, IBA | located in, IDA (part of adult mammalian kidney; part of liver) PMID:16314844
- RNF181: located in, TAS; IEA
- RNF182: is active in, IBA | located in, IDA PMID:18298843; EXP PMID:31432514; IEA
- RNF187: located in, IDA PMID:20852630; IEA
- RNF2: is active in, ISS; IEA | located in, ISS; IEA
- RNF207: located in, EXP PMID:25281747; IEA
- RNF213: located in, IDA PMID:21799892
- RNF217: is active in, IBA | located in, EXP PMID:25298122; IEA
- RNF220: located in, EXP PMID:33964137; ISS; IEA
- RNF32-DT: located in, EXP PMID:11890671; IEA
- RNF34: is active in, IBA | located in, IDA PMID:15069192
- RNF39: is active in, IDA PMID:33674311; IDA PMID:39255680; IBA | located in, IEA
- RNF4: located in, IDA PMID:12885770; IEA
- RNF6: located in, IDA PMID:19345326; IEA
- RNF7 (ring finger protein 7): is active in, IDA PMID:16874460 | located in, NAS PMID:10082581; TAS PMID:10082581; IEA
- RNH1 (ribonuclease/angiogenin inhibitor 1): is active in, IDA PMID:23843625 | located in, IEA
- RNPS1: is active in, IBA | located in, IDA PMID:11546874; IEA
- RO60: located in, EXP PMID:17289661; IEA
- ROBO1: located in, IDA (part of large luteal cell; part of small luteal cell) PMID:18566128
- ROCK1: is active in, IBA | located in, EXP PMID:8617235; IEA
- ROCK2: is active in, IDA PMID:39106863; IBA | located in, IEA
- ROPN1: is active in, IBA | located in, IDA PMID:18421703
- ROPN1B (rhophilin associated tail protein 1B): is active in, IBA | located in, IDA PMID:11278869
- ROPN1L: is active in, IBA | located in, IDA PMID:18421703
- ROR1: located in, TAS PMID:8875995
- RP2: located in, IDA PMID:12417528; IEA
- RPAIN: located in, IDA PMID:16135809; IEA
- RPAP2: located in, IDA PMID:22137580; IEA
- RPGRIP1L: located in, IDA PMID:17558409; IEA | part of, IEA
- RPH3AL: located in, TAS PMID:9367993; IEA
- RPL10: located in, NAS PMID:25901680; ISS; IEA
- RPL10A: located in, EXP PMID:23636399; NAS PMID:25901680; IEA
- RPL11: located in, IDA PMID:15314173; HDA PMID:16791210; IDA PMID:24120868; NAS PMID:25901680; 2 more
- RPL12: located in, EXP PMID:23636399; NAS PMID:25901680; IEA
- RPL13: located in, EXP PMID:23636399; NAS PMID:25901680; IEA
- RPL13A: located in, HDA PMID:16791210; EXP PMID:23636399; NAS PMID:25901680; IEA
- RPL14: located in, EXP PMID:23636399; NAS PMID:25901680; IEA
- RPL15: located in, EXP PMID:23636399; NAS PMID:25901680; IEA
- RPL17: located in, EXP PMID:23636399; NAS PMID:25901680; IEA
- RPL18: located in, NAS PMID:25901680; IEA
- RPL18A: located in, EXP PMID:23636399; NAS PMID:25901680; IEA
- RPL19: located in, EXP PMID:23636399; NAS PMID:25901680; IEA
- RPL21: located in, NAS PMID:25901680; IEA
- RPL22: located in, EXP PMID:23636399; IDA PMID:8135813; IEA
- RPL23: located in, IDA PMID:15314173; EXP PMID:23636399; NAS PMID:25901680; IEA
- RPL23A: located in, HDA PMID:16791210; EXP PMID:23636399; NAS PMID:25901680; EXP PMID:9687515; 1 more
- RPL24: located in, EXP PMID:23636399; IDA PMID:25468996; NAS PMID:25901680; IEA
- RPL26: located in, IDA PMID:16213212; EXP PMID:23636399; IEA
- RPL27: located in, NAS PMID:25901680; IEA
- RPL27A: located in, EXP PMID:23636399; NAS PMID:25901680; IEA
- RPL28: located in, EXP PMID:23636399; NAS PMID:25901680; IEA
- RPL29 (ribosomal protein L29): located in, EXP PMID:23636399; NAS PMID:25901680; IEA
- RPL3: located in, HDA PMID:16791210; EXP PMID:23636399; NAS PMID:25901680; IEA
- RPL30 (ribosomal protein L30): located in, EXP PMID:23636399; NAS PMID:25901680; IEA
- RPL31: located in, EXP PMID:23636399; NAS PMID:25901680; IEA
- RPL32: located in, EXP PMID:23636399; NAS PMID:25901680; IEA
- RPL34: located in, NAS PMID:25901680; IEA
- RPL35: located in, EXP PMID:23636399; NAS PMID:25901680; IEA
- RPL35A: located in, EXP PMID:23636399; NAS PMID:25901680; IEA
- RPL36: located in, HDA PMID:16791210; NAS PMID:25901680; IEA
- RPL36A: located in, EXP PMID:23636399; NAS PMID:25901680; IEA
- RPL37: located in, EXP PMID:23636399; NAS PMID:25901680; IEA
- RPL37A: located in, EXP PMID:23636399; NAS PMID:25901680; IEA
- RPL38: located in, EXP PMID:23636399; NAS PMID:25901680; IEA
- RPL39: located in, EXP PMID:23636399; NAS PMID:25901680; IEA
- RPL3L: located in, NAS PMID:25901680
- RPL4: located in, HDA PMID:16791210; EXP PMID:23636399; NAS PMID:25901680; IEA
- RPL41: located in, EXP PMID:23636399; NAS PMID:25901680; IEA
- RPL5: located in, IDA PMID:15314173; IDA PMID:15469983; HDA PMID:16791210; NAS PMID:25901680; 1 more
- RPL6: located in, NAS PMID:25901680; IEA
- RPL7: located in, HDA PMID:16791210; EXP PMID:23636399; NAS PMID:25901680; IEA
- RPL7A: located in, HDA PMID:16791210; EXP PMID:23636399; NAS PMID:25901680; IEA
- RPL8: located in, EXP PMID:23636399; NAS PMID:25901680; IEA
- RPL9 (ribosomal protein L9): located in, EXP PMID:23636399; NAS PMID:25901680; IEA
- RPLP0: located in, IDA PMID:19188445; NAS PMID:25901680; IEA
- RPLP1: located in, NAS PMID:25901680
- RPLP2: located in, NAS PMID:25901680
- RPRM: is active in, IBA | located in, TAS PMID:10930422; IEA
- RPS10: located in, EXP PMID:20159986; EXP PMID:23636399; NAS PMID:25901680; IEA
- RPS11: located in, HDA PMID:16791210; EXP PMID:23636399; NAS PMID:25901680; IEA
- RPS12: located in, EXP PMID:23636399; NAS PMID:25901680; IEA
- RPS13: located in, EXP PMID:23636399; NAS PMID:25901680; IEA
- RPS14: located in, EXP PMID:23636399; NAS PMID:25901680; IEA
- RPS15: located in, EXP PMID:23636399; NAS PMID:25901680; IEA
- RPS15A: located in, IDA PMID:15108328; EXP PMID:23636399; NAS PMID:25901680; IEA
- RPS16: located in, EXP PMID:23636399; NAS PMID:25901680; IEA
- RPS17: located in, EXP PMID:23636399; NAS PMID:25901680; IEA
- RPS18: located in, EXP PMID:23636399; NAS PMID:25901680; IEA
- RPS19: located in, IDA PMID:17517689; EXP PMID:23636399; NAS PMID:25901680; IEA
- RPS2: located in, EXP PMID:23636399; NAS PMID:25901680; EXP PMID:30530495; IEA
- RPS20: located in, EXP PMID:23636399; NAS PMID:25901680; IEA
- RPS21: located in, NAS PMID:25901680; IEA
- RPS23: located in, NAS PMID:25901680; IEA
- RPS24: located in, EXP PMID:23636399; NAS PMID:25901680; IEA
- RPS25: located in, EXP PMID:23636399; NAS PMID:25901680; IEA
- RPS26: located in, NAS PMID:25901680; IEA
- RPS27: located in, EXP PMID:23636399; IEA
- RPS27A: located in, HDA PMID:16791210; EXP PMID:23636399; NAS PMID:25901680; IEA
- RPS28: located in, NAS PMID:25901680; IEA
- RPS29 (ribosomal protein S29): located in, NAS PMID:25901680; IEA
- RPS3: located in, IDA PMID:14988002; EXP PMID:16314389; EXP PMID:17289661; EXP PMID:17560175; 7 more
- RPS3A: located in, IDA PMID:11823430; HDA PMID:16791210; EXP PMID:23636399; NAS PMID:25901680; 1 more
- RPS4X: located in, EXP PMID:17289661; EXP PMID:23636399; IEA
- RPS5: located in, EXP PMID:23636399; NAS PMID:25901680; IEA
- RPS6: located in, EXP PMID:23636399; NAS PMID:25901680; IEA
- RPS6KA2: is active in, IBA | located in, IDA PMID:16878154; IEA
- RPS6KA3: is active in, IBA | located in, EXP PMID:17213202; IEA
- RPS6KA5: is active in, IBA | located in, IDA PMID:18511904; IEA
- RPS6KB1: is active in, IBA | located in, IDA PMID:19085255; IEA
- RPS6KC1: located in, EXP PMID:12077123; EXP PMID:15750338; IEA
- RPS7: located in, EXP PMID:23636399; NAS PMID:25901680; EXP PMID:9687515; IEA
- RPS8: located in, EXP PMID:17289661; EXP PMID:23636399; NAS PMID:25901680; IEA
- RPS9: located in, EXP PMID:17289661; IDA PMID:18420587; EXP PMID:23636399; NAS PMID:25901680; 1 more
- RPSA: located in, TAS PMID:16130169; IDA PMID:16263087; NAS PMID:25901680; IEA
- RPTOR: is active in, IBA | located in, IDA PMID:20381137; IEA
- RPUSD4: located in, EXP PMID:23435261; IEA
- RRAGA: located in, IDA PMID:11073942; EXP PMID:8995684; IDA PMID:9394008; IEA
- RRAGB: located in, IDA PMID:9394008; IEA
- RRAGC (Ras related GTP binding C): located in, IDA PMID:11073942; IEA
- RRAGD: located in, IDA PMID:11073942; IMP PMID:34607910; IEA
- RREB1 (ras responsive element binding protein 1): located in, TAS PMID:9305772
- RRM1: located in, IDA PMID:12615712; IEA
- RRM2: located in, IDA PMID:12615712; EXP PMID:22632967; IEA
- RRM2B: located in, IDA PMID:11719458; IDA PMID:12615712; IEA
- RTCB: is active in, IDA PMID:25378478 | located in, NAS PMID:21311021; IDA PMID:24608264; IEA
- RTKN2: located in, IDA PMID:15504364
- RTP3: is active in, IBA | located in, IDA PMID:16720576
- RTP4: is active in, IBA | located in, IDA PMID:16720576; EXP PMID:39798334; IEA
- RTRAF: located in, NAS PMID:21311021; IDA PMID:24608264; EXP PMID:26864902; IEA
- RUFY2: is active in, IBA | located in, IDA PMID:11877430; IEA
- RUFY3: is active in, IBA | located in, IDA PMID:25766321; IEA
- RUNX3 (RUNX family transcription factor 3): located in, IDA PMID:20100835; IDA PMID:20599712; IEA
- RUSC1: located in, EXP PMID:15024033; IEA
- RUVBL1: located in, EXP PMID:11027681; IEA
- RUVBL2: located in, IDA PMID:19433865; IEA
- RWDD3: located in, EXP PMID:17956732; IEA
- RXRA: located in, EXP PMID:12145331; EXP PMID:15509776; IEA
- RXRB: located in, EXP PMID:28167758; IEA
- RXRG: located in, EXP PMID:28167758; IEA
- RYBP: located in, EXP PMID:11395500; EXP PMID:14765135; IEA
- RYR1: located in, IDA PMID:11206130
- S100A1: is active in, IBA | located in, EXP PMID:15171681; IEA
- S100A11: is active in, IBA | located in, TAS PMID:10851017; IDA PMID:10913138; TAS PMID:16130169; IEA
- S100A12: is active in, IBA | located in, IDA PMID:15033494; IEA
- S100A13: located in, IDA PMID:15821778; IEA
- S100A6: located in, IDA PMID:10913138; IDA PMID:12601007; TAS PMID:16130169; IEA
- S100A7: is active in, IBA | located in, IDA PMID:10595935; TAS PMID:9693957; IEA
- S100A9: is active in, IBA | located in, IDA PMID:12874352; EXP PMID:15598812; EXP PMID:8423249; IEA
- S100B: is active in, IBA | located in, IDA PMID:10913138; EXP PMID:9925766; ISS; IEA
- S100P: is active in, IBA | located in, TAS PMID:15632002; IDA PMID:25468996; IEA
- SACK1B: is active in, IBA | located in, IDA PMID:22886302; IEA
- SACK1C: located in, EXP PMID:29789297; IEA
- SACK1D: located in, IDA PMID:18445686; IDA PMID:18485706; IC PMID:24736947; IC PMID:25646692; 2 more
- SACK1E: located in, EXP PMID:29789297; IEA
- SACK1H: located in, EXP PMID:29789297; IEA
- SACS (sacsin molecular chaperone): located in, IDA PMID:19208651; IEA
- SALL1: located in, IDA (part of adenohypophysis) PMID:12065233
- SAMD5: located in, IDA PMID:28388653; IEA
- SAMD9: is active in, IBA | located in, IDA PMID:16960814; EXP PMID:25428864; EXP PMID:28157624; IEA
- SAP18: located in, EXP PMID:16314458; IEA
- SAPCD2: located in, EXP PMID:17525738; IEA
- SARM1: located in, EXP PMID:20306472; IDA PMID:41138726; ISS; IEA
- SARS1: located in, EXP PMID:22353712; IDA PMID:28236339; EXP PMID:34570399; EXP PMID:36041817; 1 more
- SART1: located in, TAS PMID:9856836
- SART3: is active in, IBA | located in, EXP PMID:10463607; EXP PMID:11959860; IEA
- SASH1: located in, IDA PMID:23333244; IEA
- SASS6: located in, IDA PMID:22020124
- SAV1: is active in, IDA PMID:35429439 | located in, IDA PMID:19212654; EXP PMID:29063833; IEA
- SBDS: located in, IDA PMID:15860664; IDA PMID:18324336; IEA
- SBF1: is active in, IBA | located in, EXP PMID:12668758; IDA PMID:16787938; EXP PMID:20937701; EXP PMID:35580604; 1 more
- SBF2: is active in, IBA | located in, EXP PMID:15998640; IEA
- SCAI: located in, EXP PMID:19350017; IEA
- SCAND3: located in, IDA PMID:28418919
- SCART1: located in, IDA (part of small intestine) PMID:22795646; IEA
- SCEL: is active in, IBA | located in, IDA PMID:9813070; IEA; ISS PMID:11112355
- SCGN (secretagogin, EF-hand calcium binding protein): located in, NAS PMID:10811645; IEA
- SCHIP1: located in, EXP PMID:10669747; IEA
- SCNN1A: located in, IDA PMID:28130590; IEA
- SCP2: located in, EXP PMID:10706581; EXP PMID:17157249; ISS; IEA
- SCRIB: located in, IDA PMID:19386766; IEA
- SCYL1: located in, IEA; ISS PMID:12783284
- SCYL3: located in, IDA PMID:12651155; IEA
- SDCBP: is active in, IBA | located in, IDA PMID:18256285
- SDCBP2: is active in, IBA | located in, IDA PMID:11152476; IDA PMID:15961997; IEA
- SDE2: located in, IDA PMID:34365507; IEA
- SDF4: located in, IEA; ISS PMID:17442889
- SEC14L1: is active in, IBA | located in, IDA PMID:17092608; IC PMID:23843640; IEA
- SEC14L2: is active in, IBA | located in, NAS PMID:10829015; IEA
- SEC23IP: is active in, IBA | located in, TAS PMID:10400679; IEA
- SEC31A: located in, IDA PMID:17196169; IEA
- SEMA6C: located in, IMP PMID:12110693
- SEMA6D: located in, IMP PMID:12110693; IEA
- SENP1: located in, EXP PMID:14563852; EXP PMID:16253240; IEA
- SENP2: located in, EXP PMID:16738331; IEA
- SENP7: is active in, ISS; IBA; IEA | located in, ISS; IEA
- SEPHS1: is active in, IBA | located in, EXP PMID:20471958; IDA PMID:20471958; IDA PMID:28414460; IEA
- SEPHS2: is active in, IBA | located in, IDA PMID:28414460; IEA
- SEPSECS (Sep (O-phosphoserine) tRNA:Sec (selenocysteine) tRNA synthase): located in, IDA PMID:28414460; ISS; IEA
- SEPTIN14: located in, EXP PMID:17922164; ISS; IEA
- SEPTIN2: located in, IDA PMID:10942595; IEA

GO term: cytoplasm
The contents of a cell excluding the plasma membrane and nucleus, but including other subcellular structures.
Identifier: GO:0005737
Parent terms: is a cellular anatomical structure; part of intracellular anatomical structure
Child terms with annotated genes: cytoplasmic ubiquitin ligase complex (13); protein phosphatase type 1 complex (23); cytoplasmic exosome (RNase complex) (14); cytoplasmic cyclin-dependent protein kinase holoenzyme complex (2); phagophore assembly site (36); polkadots (2); mitochondrion (1761); vacuole (912); endoplasmic reticulum (2141); endoplasmic reticulum-Golgi intermediate compartment (140); Golgi apparatus (1578); cytosol (5163); eukaryotic translation initiation factor 2 complex (5); eukaryotic translation initiation factor 2B complex (5); eukaryotic translation initiation factor 3 complex (16); eukaryotic translation elongation factor 1 complex (5); nascent polypeptide-associated complex (5); cytoplasmic microtubule (121); neurofilament (12); cell cortex (325); acetolactate synthase complex (1); phosphorylase kinase complex (5); protein farnesyltransferase complex (2); Rab-protein geranylgeranyltransferase complex (4); phenylalanine-tRNA ligase complex (2); eukaryotic translation initiation factor 4F complex (13); sarcoplasm (87); glutamate-cysteine ligase complex (2); translation release factor complex (3); membrane coat (96); SNARE complex (46); SCAR complex (11); PAN complex (2); cytoplasmic vesicle (2624); N-terminal protein acetyltransferase complex (10); G-protein beta/gamma-subunit complex (2); mitochondrial cloud (1); Atg12-Atg5-Atg16 complex (6); proteasome storage granule (19); methylosome (14); pICln-Sm protein complex (6); SMN-Sm protein complex (18); Scrib-APC-beta-catenin complex (2); keratohyalin granule (4); cytoplasmic ribonucleoprotein granule (249); UFD1-NPL4 complex (2); microbody (149); glycogen granule (4); RAVE complex (4); contractile muscle fiber (251); multi-eIF complex (2); translation initiation ternary complex (1); tricarboxylic acid cycle heteromeric enzyme complex (14); electron transfer flavoprotein complex (2); pyruvate dehydrogenase (lipoamide) phosphatase complex (2); perinuclear region of cytoplasm (754); signal recognition particle (162); Ski complex (3); germ plasm (28); phagophore (3)
